Organism: Homo sapiens
Source: miEAA, miRPathDB GO Molecular function mature

microRNAs (1):
- hsa-miR-193b-5p

microRNA set: lysophospholipase activity
